# EMG: slow motor conduction

Organism: Homo sapiens
Source: Human Phenotype Ontology gene annotations

The presence of reduced conduction velocity of motor nerves on electromyography.

Genes with this phenotype in their diseases (5):
- ATL1 (atlastin GTPase 1): Hereditary sensory and autonomic neuropathy type 1 (ORPHA:36386, occasional)
- ATL3 (atlastin GTPase 3): Hereditary sensory and autonomic neuropathy type 1 (ORPHA:36386, occasional)
- DMXL2 (Dmx like 2): Polyendocrine-polyneuropathy syndrome (ORPHA:453533, frequent)
- SPTLC1 (serine palmitoyltransferase long chain base subunit 1): Hereditary sensory and autonomic neuropathy type 1 (ORPHA:36386, occasional)
- SPTLC2 (serine palmitoyltransferase long chain base subunit 2): Hereditary sensory and autonomic neuropathy type 1 (ORPHA:36386, occasional)

Identifier: HP:0100287
Parent terms: is a EMG abnormality
